Organism: Mus musculus
Source: Alliance of Genome Resources curated wild-type expression
Aspect: anatomical structure

Genes expressed here (109):
- Igf1 (insulin-like growth factor 1): (TS22, RNA in situ) PMID:17229811
- Gjd4 (gap junction protein, delta 4): (TS21, immunohistochemistry) PMID:21272575; (TS24, RT-PCR) PMID:15466892; 6 more
- Csrp3 (cysteine and glycine-rich protein 3): (TS21, RNA in situ) PMID:9382869
- Meg3 (maternally expressed 3): (TS22, RNA in situ) PMID:9626496
- Prkaca (protein kinase, cAMP dependent, catalytic, alpha): (TS21, RNA in situ) PMID:8794865; (TS24, immunohistochemistry) PMID:8794865; 3 more
- Nefm (neurofilament, medium polypeptide): (TS23, immunohistochemistry) PMID:9338783
- Nbn (nibrin): (TS22, RNA in situ) PMID:10915761
- Myh3: (TS26, RNA in situ) PMID:25172430
- Dag1 (dystroglycan 1): (TS23, RNA in situ) PMID:8589441
- Eno3: (TS22, immunohistochemistry) PMID:1525038
- Peg10 (paternally expressed 10): (TS22, RNA in situ) PMID:15716091
- Sun1 (Sad1 and UNC84 domain containing 1): (TS26, immunohistochemistry) PMID:19509342
- Stx1a (syntaxin 1A (brain)): (TS25, immunohistochemistry) PMID:10398046; (TS28, immunohistochemistry) PMID:10398046; 2 more
- Zfp354c (zinc finger protein 354C): (TS24, immunohistochemistry) PMID:12070276
- Mc1r (melanocortin 1 receptor): (TS25, RNA in situ) PMID:29316344
- Gja1 (gap junction protein, alpha 1): (TS21, immunohistochemistry) PMID:21272575
- Arx (aristaless related homeobox): (TS21, RNA in situ) PMID:17932502; (TS28, knock-in reporter) PMID:17932502
- Ceacam1 (CEA cell adhesion molecule 1): (TS23, immunohistochemistry) PMID:8896983
- Dmwd (dystrophia myotonica-containing WD repeat motif): (TS24, RNA in situ) PMID:7633444
- Myog (myogenin): (TS21, immunohistochemistry) PMID:21272575
- Myod1 (myogenic differentiation 1): (TS22, RNA in situ) PMID:9382869
- Tead4 (TEA domain family member 4): (TS23, RNA in situ) PMID:8702974
- Myl3 (myosin, light polypeptide 3): (TS23, RNA in situ) PMID:25172430; (TS26, RNA in situ) PMID:25172430
- Pitx2 (paired-like homeodomain transcription factor 2): (TS22, knock-in reporter) PMID:17166778; (TS28, knock-in reporter) PMID:17166778; 1 more
- Chrng (cholinergic receptor, nicotinic, gamma polypeptide): (TS23, RNA in situ) PMID:21267068; (TS22, RNA in situ) PMID:16826520
- Syn1 (synapsin I): (TS23, immunohistochemistry) PMID:12895513
- Hpn (hepsin): (TS26, immunohistochemistry) PMID:8346233
- Popdc2 (popeye domain containing 2): (TS28, knock-in reporter) PMID:18189275
- Syn3 (synapsin III): (TS23, immunohistochemistry) PMID:12895513
- Trim54 (tripartite motif-containing 54): (TS24, RNA in situ) PMID:10953002
- Prkd3 (protein kinase D3): (TS24, immunohistochemistry) PMID:18439271
- Ankrd1 (ankyrin repeat domain 1): (TS22, RNA in situ) PMID:9278441; (TS22, RNA in situ) PMID:9382869; 2 more
- Hjv (hemojuvelin BMP co-receptor): (TS28, RNA in situ) PMID:15053976
- Flnc (filamin C, gamma): (TS23, RNA in situ) PMID:15910244
- Adamts5 (ADAM metallopeptidase with thrombospondin type 1 motif 5): (TS22, immunohistochemistry) PMID:19250981
- Sun2 (Sad1 and UNC84 domain containing 2): (TS26, immunohistochemistry) PMID:19509342
- Syne1 (spectrin repeat containing, nuclear envelope 1): (TS26, immunohistochemistry) PMID:19509342
- Cdh15 (cadherin 15): (TS22, RNA in situ) PMID:9675053
- Lmna (lamin A): (TS26, immunohistochemistry) PMID:19509342
- Capn6 (calpain 6): (TS24, RNA in situ) PMID:10559499
- Myh7: (TS23, RNA in situ) PMID:25172430; (TS26, RNA in situ) PMID:25172430
- Rapsn (receptor-associated protein of the synapse): (TS26, immunohistochemistry) PMID:19509342
- Fgfr4 (fibroblast growth factor receptor 4): (TS22, RNA in situ) PMID:1723680; (TS22, RNA in situ) PMID:16123981
- Fgf5 (fibroblast growth factor 5): (TS22, RNA in situ) PMID:16123981
- Lama2 (laminin, alpha 2): (TS25, RNA in situ) PMID:8719886; (TS22, RNA in situ) PMID:8719886; 2 more
- Mef2b (myocyte enhancer factor 2B): (TS22, RNA in situ) PMID:8668199
- Pmp22 (peripheral myelin protein 22): (TS24, RNA in situ) PMID:8847735
- Actc1: (TS22, RNA in situ) PMID:1723680
- Gtf2ird1 (general transcription factor II I repeat domain-containing 1): (TS23, knock-in reporter) PMID:17239664
- Eya2 (EYA transcriptional coactivator and phosphatase 2): (TS22, RNA in situ) PMID:9006082
- Sv2c (synaptic vesicle glycoprotein 2c): (TS23, immunohistochemistry) PMID:10398046; (TS25, immunohistochemistry) PMID:10398046; 2 more
- Jade1 (jade family PHD finger 1): (TS23, knock-in reporter) PMID:14612400
- Scx (scleraxis scleraxis bHLH transcription factor): (TS21, RNA in situ) PMID:12168674
- Rxrg (retinoid X receptor gamma): (TS22, immunohistochemistry) PMID:8799145
- Rrad (Ras-related associated with diabetes): (TS23, RNA in situ) PMID:16221735
- Acta2: (TS23, RNA in situ) PMID:8575061; (TS22, immunohistochemistry) PMID:12478370
- Baalc (brain and acute leukemia, cytoplasmic): (TS26, immunohistochemistry) PMID:15749074
- Nefh (neurofilament, heavy polypeptide): (TS28, immunohistochemistry) PMID:10398046; (TS25, immunohistochemistry) PMID:10398046; 2 more
- Tgfb1i1 (transforming growth factor beta 1 induced transcript 1): (TS24, RNA in situ) PMID:11437454
- Vegfb (vascular endothelial growth factor B): (TS22, RNA in situ) PMID:10340753; (TS23, immunohistochemistry) PMID:10340753; 3 more
- Musk: (TS24, RNA in situ) PMID:8892231
- Serpina5 (serine (or cysteine) peptidase inhibitor, clade A, member 5): (TS24, RNA in situ) PMID:20229239; (TS22, immunohistochemistry) PMID:20229239
- Rian (RNA imprinted and accumulated in nucleus): (TS22, RNA in situ) PMID:21855964
- Bmp5 (bone morphogenetic protein 5): (TS28, northern) PMID:7958439
- Syn2 (synapsin II): (TS23, immunohistochemistry) PMID:12895513
- Myf5 (myogenic factor 5): (TS24, knock-in reporter) PMID:8918877
- Pdlim7 (PDZ and LIM domain 7): (TS26, knock-in reporter) PMID:24278323
- Agrn (agrin): (TS26, immunohistochemistry) PMID:11018052
- Chrna1 (cholinergic receptor nicotinic alpha 1 subunit): (TS26, RNA in situ) PMID:8653788; (TS23, RNA in situ) PMID:1421527
- Fgfrl1 (fibroblast growth factor receptor-like 1): (TS23, RNA in situ) PMID:17904117
- Myoz1 (myozenin 1): (TS23, RNA in situ) PMID:17904117
- Atxn3 (ataxin 3): (TS22, immunohistochemistry) PMID:20668528
- Dnm1 (dynamin 1): (TS23, immunohistochemistry) PMID:10398046; (TS25, immunohistochemistry) PMID:10398046; 2 more
- Sv2b (synaptic vesicle glycoprotein 2b): (TS22, immunohistochemistry) PMID:10398046; (TS28, immunohistochemistry) PMID:10398046; 3 more
- Cdkn1c (cyclin dependent kinase inhibitor 1C): (TS25, immunohistochemistry) PMID:11677056
- Gja5 (gap junction protein, alpha 5): (TS22, immunohistochemistry) PMID:7771689; (TS21, immunohistochemistry) PMID:21272575
- Ldb3 (LIM domain binding 3): (TS23, RNA in situ) PMID:17904117; (TS22, RNA in situ) PMID:10391924
- Cmklr1 (chemerin chemokine-like receptor 1): (TS22, immunohistochemistry) PMID:19996735
- Met (met proto-oncogene, receptor tyrosine kinase): (TS23, RNA in situ) PMID:8898205
- Actn2 (actinin alpha 2): (TS26, immunohistochemistry) PMID:7588068
- Myl1 (myosin, light polypeptide 1): (TS26, RNA in situ) PMID:25172430
- Sox8 (SRY (sex determining region Y)-box 8): (TS24, knock-in reporter) PMID:11564878
- Prox1 (prospero homeobox 1): (TS22, RNA in situ) PMID:7908825
- Cep164 (centrosomal protein 164): (TS27, knock-in reporter) PMID:31990917
- Utrn (utrophin): (TS26, immunohistochemistry) PMID:19509342
- Gap43 (growth associated protein 43): (TS26, immunohistochemistry) PMID:12895513; (TS23, immunohistochemistry) PMID:12895513
- Ankrd2 (ankyrin repeat domain 2): (TS25, RNA in situ) PMID:10873377
- Sema3b (sema domain, immunoglobulin domain (Ig), short basic domain, secreted, (semaphorin) 3B): (TS23, RNA in situ) PMID:7748561
- Gdnf (glial cell line derived neurotrophic factor): (TS23, RNA in situ) PMID:8808409
- Mirg (miRNA containing gene): (TS23, RNA in situ) PMID:22033866
- Prkar1a (protein kinase, cAMP dependent regulatory, type I, alpha): (TS26, RNA in situ) PMID:8794865; (TS28, RNA in situ) PMID:8794865; 2 more
- Meox2 (mesenchyme homeobox 2): (TS22, RNA in situ) PMID:9118475
- Des (desmin): (TS27, immunohistochemistry) PMID:32878913; (TS25, immunohistochemistry) PMID:8719886; 2 more
- Ncam1 (neural cell adhesion molecule 1): (TS21, immunohistochemistry) PMID:10398046
- Fgf6 (fibroblast growth factor 6): (TS22, RNA in situ) PMID:8344469
- Dmd (dystrophin, muscular dystrophy): (TS22, RNA in situ) PMID:1429837; (TS23, RNA in situ) PMID:7987307
- Adamtsl5 (ADAMTS-like 5): (TS24, immunohistochemistry) PMID:23010571
- Sv2a (synaptic vesicle glycoprotein 2a): (TS28, immunohistochemistry) PMID:10398046; (TS25, immunohistochemistry) PMID:10398046; 3 more
- Smtnl1 (smoothelin-like 1): (TS22, immunohistochemistry) PMID:18310078
- Ndrg2 (N-myc downstream regulated gene 2): (TS23, immunohistochemistry) PMID:16520977
- Grb10 (growth factor receptor bound protein 10): (TS22, RNA in situ) PMID:12829789; (TS22, immunohistochemistry) PMID:12829789
- Pax7 (paired box 7): (TS27, immunohistochemistry) PMID:32878913
- Lrrc32 (leucine rich repeat containing 32): (TS22, RNA in situ) PMID:8840187
- Prrx1 (paired related homeobox 1): (TS23, RNA in situ) PMID:1360403
- Rtl1 (retrotransposon Gaglike 1): (TS24, RT-PCR) PMID:32878913; (TS28, RT-PCR) PMID:32878913; 5 more
- Cryab (crystallin, alpha B): (TS22, RNA in situ) PMID:8989522; (TS23, RNA in situ) PMID:8989522
- Grb14 (growth factor receptor bound protein 14): (TS22, immunohistochemistry) PMID:39343875
- Pygm: (TS23, RNA in situ) PMID:21267068
- Syp (synaptophysin): (TS23, immunohistochemistry) PMID:10398046; (TS25, immunohistochemistry) PMID:10398046; 4 more

Structure: intercostal muscle
Identifier: EMAPA:18521
Synonyms: intercostales
Parent terms: is a axial muscle; part of trunk musculature
Child terms with annotated genes: intercostal muscle external layer (1); intercostal muscle internal layer (1)
